FOXK1 (forkhead box K1)
Homo sapiens, ChEA3, ReMap ChIP-seq library

Content: genes near the strongest ChIP-seq peaks of the factor, merged over experiments

Putative targets (1446):
SNORD118, TMEM107, NR1D1, BORCS6, VAMP2, HOXB5, HOXB3, HOXB6, MNT, PER1, H2AC6, H2BC4, ZNF608, HOXC5, ZC3H10, RPL41, ESYT1, MIR615, MSL1, HOXB8, AURKB, CREB3L4, SLC39A1, MIR6883, HOXC4,
MIR6737, ARID1A, HOXB4, MIR10A, PA2G4, LINC00324, MRPL24, PRCC, RNU6-1088P, SIRT4, CRTC2, JTB, TLE3, ZNF383, H1-6, ZNF585B, ARID5B, RNU6-523P, IGFLR1, PSENEN, H4C3, U2AF1L4, HOXC8, WDR74, RNU2-2,
HEXIM1, HOXA2, HOXA-AS2, LIN37, HOXA5, HOXA4, HOXA-AS3, STX5, RNU4-1, NQO2, LINC01011, DUS3L, FBXW9, DHPS, RAB13, MYL11, ZNF48, HOXA1, RNU4-2, KMT5C, TBC1D10B, HOTAIRM1, HOXA7, HOXA3, HOXA6,
ACO2, PHF5A, PRR22, CDC25C, PLA2G1B, CIC, ISG20L2, TMEM150B, DNAJC12, METTL25B, HEXIM2, WBP1, MIR141, RPS27, MIR200C, SNORD13, MIR200CHG, BBC3, TTI2, SCARNA12, HDGF, FAM53C, H1-4, HOXA10-AS, RN7SL2,
EEF1AKMT3, METTL1, INO80B-WBP1, INO80B, UCKL1, H2BC5, PHB2, HSPA9, EMG1, MIR629, MIR196B, CYP27B1, HOXB9, UCKL1-AS1, MOGS, SAP30, MIR3175, MAP2K3, MIR3190, CAPZA2, EEF2K, ERF, HOXC-AS1, SNORD41, WDR83OS,
KDM3B, PRR34, CD2BP2, MIRLET7BHG, PRR34-AS1, RN7SL3, CHD2, NEMF, TSFM, MRPL53, OLMALINC, HSPB6, PROSER3, ZNF395, ZNF512B, ALKBH2, PTPN6, HOXB-AS4, SNORD22, CDK4, SNORD63, MARCHF9, LINC00899, WDR83, DENND4B,
MAN2B1, SNORD30, RNU7-1, SNORD63B, DPY19L3, PFAS, CNPY2, UNG, GRWD1, CTC1, HOXA9, HOXC-AS2, CSDE1, PKN2, SMARCAD1, SUPV3L1, PCSK6-AS1, ISY1, UBB, UBE2B, UBFD1, EARS2, FERRY3, RAD51AP1, ARMH4,
ARID4A, ISY1-RAB43, PSMA3-AS1, WDR4, CDKL3, KPNB1, TIA1, CAND1, RUVBL2, ZNF689, GYS1, C2orf42, FOXP2, NDUFV3, ZNF250, DORIP1, ALG3, ARIH1, ATP5PF, XRN1, TCP11L2, NEK7, ZCCHC8, DNAJB12, LNPEP,
FBXL19-AS1, FBXL19, CREBRF, EEF1AKMT4-ECE2, UBALD2, ETV1, KLHL24, PNRC1, MXD4, HES7, CITED2, GPBP1L1, TMEM69, POLR3E, SYT5, TFAP4, HBP1, ZNF367, C12orf57, SUFU, SNORD28, ACTR1A, AKIRIN2, RNF44, BAHCC1,
STAG2, GABPA, UBALD1, MGRN1, KDM6A, CRY1, PIK3IP1-DT, C17orf58, PIK3IP1, FOXJ3, SMTN, IGF1R, PKN2-AS1, CCDC9, SLC1A5, KDM5B, TMEM202-AS1, ZNF688, MIR5191, SNORD27, PCAT6, BBIP1, SCD, TTC31, FOXO3,
SIX5, DM1-AS, SHOC2, ARRDC3, ARRDC3-AS1, SNORD26, GET4, NSRP1, FUZ, FBXO31, CCDC142, MIR423, SNORD25, GSK3A, CKAP4, BCL2L11, TRAF3IP2-AS1, SNHG1, PHLPP1, SAMD10, REV3L, MED25, TAF12-DT, RNU11, SLC3A2,
SEPTIN1, TAF12, PRAF2, SOBP, CCND3, RN7SL633P, TAF8, MIR4754, ZNF837, RPS5, PRPF6, PIP4P1, OSGEP, APEX1, PRR14, KLF9, MAX, CHASERR, TNRC6B, PIM2, SLC35A2, MAK16, HOXC9, NATD1, PLCD3,
MIR1285-2, CCDC163, MMACHC, ACAD8, RNU6-178P, MIR647, THYN1, KCNJ14, ALOXE3, TESK2, HNRNPL, BMF, RNU4-52P, ACBD4, PEX39, GGT6, MYBBP1A, CDHR2, SIRT1, GPR146, BACH2, USP20, MALAT1, DNAAF3, TOR1A,
STK11, RNU6-341P, ACOXL-AS1, JARID2-AS1, MIR4740, C9orf78, TRMT2A, SNORA77B, ZDHHC8, DYRK1B, FBL, KDM5A, MIR1914, AP1M1, FAM32A, SYNE2, SLC35B1, CCDC77, IREB2, MAP1LC3B, NVL, VIPAS39, AHSA1, QTRT1, ZNF764,
ZNF785, PTCRA, NAA25, LARP4B, TRIM7, RNY1P13, RNU6-118P, TMEM167B, ETF1, TAF13, ERCC1, PPM1N, RN7SL622P, RINL, SBNO2, RANBP1, ZNF771, CS, CASC3, SERPINB6, ZER1, TBC1D13, HOXA10, CTR9, COX6B2,
FRAT2, FRAT1, MIR196A1, MIR1224, HAUS5, RBM42, HOXD-AS2, HOXD8, HOXD3, RN7SL394P, JARID2, DNM2, PCYOX1, MIR6816, HECA, MIR638, RTN2, SNORA80C, RBFOX2, VTRNA1-1, ZNF770, AQR, VTRNA1-2, NPAS4, MIR106B,
MIR93, MIR25, ZNF3, COPS6, RTKN, SPRING1, RNFT2, TRAFD1, RNU2-59P, BTRC, RN7SL336P, TRIM41, RNU6-103P, MIR4638, SETD6, PPP1R3A, TOP1, USF2, MIR196A2, ZNF446, RNU1-52P, RNU1-108P, TNNI3, POLR1E, MED29,
AP4M1, PAF1, ZNF567-DT, HOXB7, ZNF461, HMGB2, TNPO2, ZBTB5, LARS1, RNVU1-34, ZNF567, RN7SL684P, DNLZ, MIR6719, LSR, KDM6B, TMEM88, CYB5D1, PNP, GSR, UBXN8, RBM27, MIR4530, ZFP36, NR0B2,
GPATCH3, PLEKHG2, MCM7, ABHD17A, NUDC, ZNHIT2, TM7SF2, SMARCD2, FTSJ3, PSMC5, NR1D2, ZMAT2, RPL7L1, PCP2, PET100, STXBP2, FAM174B, XAB2, CYTH2, NKIRAS1, RNU6-539P, ZBTB16, RN7SKP169, MIR4800, MRPS14,
RNF139-DT, TYW2, H2BC6, NFKBID, RN7SL402P, HCST, GNPDA1, CLEC3B, ZNF513, EIF2B4, GTF3C2, SNX17, IRGQ, XRCC1, PINLYP, RNF139, ZNF576, RNF225, HMOX1, TMOD4, CAMK2N2, PCBP2, BEST4, SNORD55, SNORD46,
SNORD38A, LYSMD1, UBAP2, RN7SKP114, COPS3, NT5M, ZNF324B, ZNF324, SRRM5, TOMM20, SNORA14B, TZMP1, MIR10B, CACYBP, PRR13, CDCA4, HOXC6, RPS8, RIGI, PLK3, DNAJB6, NRAS, RNU6-501P, AMHR2, ITPR1-DT,
SUMF1, ITPR1, RNU6-1337P, KMT2B, BTG2-DT, BTG2, MIR548V, CEBPB-AS1, LINC01273, CEBPB, CLDN15, PLOD3, HOXD4, DMPK, ZDHHC3, GSC2, LINC01311, RN7SL706P, ESS2, CNPY3, MDP1, CHMP4A, TM9SF1, IPO4, TSSK4,
VASP, ZNHIT1, FAM186A, TOPORS, RNA5SP496, RNA5SP473, AGO1, CEP44, ATP5MK, MIR1307, DCTPP1, MIR636, JMJD6, MXRA7, METTL23, MFSD11, PDCD11, ZFC3H1, FAABTP, HOXA11-AS, SRSF2, YBX3, LINC02366, ZNF497, ABT1,
HFE, MIR6800, ZFAND3, SEPHS2, ZNF585A, IMPACT, EXOSC7, TNNT1, FBXO8, FCGR2A, HSPA6, OSBPL1A, RNA5SP372, AGAP2, DPM1, ADNP, ADNP-AS1, MOCS3, ST6GALNAC2, SNHG16, SNORD1C, SNORD1B, SNORD1A, TAF5, RNU2-52P,
HARS1, TRMT61A, RNU7-160P, THAP2, FBRS, RNU6-307P, HARS2, TIPIN, PTPRH, MIR4680, HOXA11, MAP2K1, SPOP, BMF-AS1, HOXD9, EYA3, MRPL49, RPS19BP1, ATF4, B3GAT3, EML3, MTA2, TUT1, ROM1, AP5Z1,
RPTOR, RNU6-487P, OTUD1, H4C4, FAU, RERE, MIR4284, ECE1, LINC02560, DNAJC30, MIR6798, GLB1L3, TYROBP, CCNE1, LINC01227, ZNF221, ZNF155, VTRNA1-3, LINC01353, RN7SL693P, CABLES1, DYNLRB2, BUD23, RN7SL382P, PRRG2,
SCARNA2, SAT1, VPS72, CDC23, TIMM17B, BRD8, C1S, PQBP1, RNU2-61P, TMEM143, FBXL9P, MIR328, E2F4, ELMO3, TMEM208, ZNF584, USP30-AS1, SPAG9, NME1, CATSPERH, KIF20A, NME1-NME2, VPS51, DFFA, HMGA2,
SYNGR4, CCNL1, PAN2, PKD2L1, PEX14, LARP4, IL23A, HMGN4, FOSB, KLC1, CIB3, NFKBIB, BBOX1-AS1, RN7SL850P, MIEF1, THOP1, SGTA, SCAMP4, SIRT2, ZNF554, PCBP2-OT1, ARF6, RPL15, RNU6-142P, ADAT3,
RNU6-1008P, TSPAN31, JSRP1, PLEKHJ1, SF3A2, AMH, MIR4321, OAZ1, PURB, MIR4657, H2AZ2-DT, LINC01569, A1BG, MEIOSIN, H2AZ2, VWA5B2, DYNLT4, BAG5, COA8, MIR6789, TOB2, ECSIT, RNU7-94P, EXOC3L1, RNY4P36,
EMC3, FANCD2, HAUS3, PIP5K1A, TRIO, POLN, STX1A, FBXO46, LINC00880, MBD4, EFCAB12, IFT122, CARD9, ZCCHC7, EBLN3P, GARIN5B, PIH1D1, ALDH16A1, FLT3LG, RPL13A, SNORD32A, SNORD33, SNORD34, SNORD35A, DENND4A,
ELOF1, CNN1, ZNF627, SLC25A1, LINC01962, CKB, GPN2, BTBD19, CFAP410, PFKL, POFUT3, COQ10A, ACACB, ETV2, ITPRIPL2, MIR1227, HES1, RN7SL215P, ANKRD39, ANKRD23, CNNM3, FIS1, CYGB, TIMM13, TMPRSS9,
RNY4, RNY3, MIR1289-1, UQCC1, GDF5-AS1, GDF5, TRPV2, SPACDR, PPP1R35, RN7SL566P, MIR4464, ANKRD52, SLC39A5, TSC22D4, SLIT2, SCNM1, TIPE2, HOXC-AS3, IRF6, VKORC1, PRSS53, ZNF646, BCKDK, KAT8, A1BG-AS1,
UTP25, ZNF668, ARHGAP33, MYL6B, CEP250, C1orf74, THAP5, PNPLA8, DNAJB9, HAMP, SLC27A5, NXF1, RNU6ATAC34P, SMIM26, DTD1, RN7SL638P, ELAVL3, HOXC10, EXOSC1, RRP12, PGAM1, ZDHHC16, RN7SL34P, KCNK7, FAM89B,
EHBP1L1, MAP3K11, ZNRD2, ZNRD2-DT, FBXO16, NPHS1, CUL7, RN7SL403P, RRP36, KLC4, SNORA7B, CNBP, ATF3, ZFPL1, ZNF146, KLHDC3, CDCA5, TEX14, KLHL33, GMEB1, PCNX3, MEA1, RNU6-531P, MRPL2, LINC01766,
MIR6751, KDM2B, RNU6-1004P, ERBB3, DOCK4, ODAD3, ORAI1, ZNF277, RAD51C, KLF16, CCDC120, SMTNL2, PRKCSH, MIR6792, LHB, CNNM3-DT, PTOV1, DYRK4, RNU4-68P, ZNF132, RN7SL833P, ZNF653, MIR7974, ZNF226, ZNF227,
DMWD, ILF3, H3C4, USP2, MFRP, C1QTNF5, RNF26, USP2-AS1, MIR6799, NABP2, FOXRED2, TXN2, ZNF233, SP1, HNRNPUL1, RN7SKP133, RNF41, ANKRD33B-AS1, FBXW8, CCDC97, ILF3-DT, ACTMAP, MIA, MIA-RAB4B, RAB4B,
RAB4B-EGLN2, EGLN2, DND1, PTOV1-AS1, SH3BP5, RNU6-454P, APLP1, LINC01132, PRSS12, RPS11, EIF3D, RNU6-1083P, WDR45, GID4, DRG2, ATPAF2, SCARNA14, NEMP1, NAB2, LINC01400, PRTG, MIR7975, SNRPA, MEOX1, ECH1,
SNHG8, SNORA24, TRIM65, TRIM47, WBP2, GMFG, SAMD4B, COX7A1, CAPNS1, PPP1R12C, FKBP8, KXD1, UBA52, RNY1, MAP3K12, TARBP2, ODAD1, LINC01948, ELL, UBE2Q1, CHRNB2, TMED10, NEK9, RN7SL47P, RNU6-344P,
MIR6069, TBCEL, TBC1D8, MTMR14, RPGR, SYF2, RO60, CLEC16A, CTU2, ZNF212, MRPL20, CFAP54, POMP, TRMT6, IDH3B, RTL10, CRBN, ATRIP, RBM48, HMBOX1, DHDDS, CFAP43, CTDSP2, NPIPB2, RBM45,
PFDN4, MECR, DDX50, MED17, DENR, BBS4, SMCR8, SUGP1, PLEKHM3, KIF15, SEPSECS, FAM114A2, NDUFAF4, BET1, TRAM1, GEMIN8, H2AC25, MIR3917, GATC, RAD51B, RORA-AS1, RRP1, MRPL47, BEX4, CFAP126,
CDK11A, TSSC4, SLC38A2, SPHK2, OSER1-DT, ZNF721, WDR17, LAMTOR2, GPR137, SART1, VPS33A, ZNF26, UQCC4, TBC1D22A, TBC1D23, SEPTIN11, C5orf34, METTL26, LSM7, UBL5, ARL5A, ASXL2, RBSN, SQLE, MAF1,
CLNS1A, TBC1D15, CCDC66, PDE7B, TUT7, ARV1, CEP55, HSP90B1, SIRT6, TRMT61B, HM13, CDC40, C9orf72, WHAMM, RPL38, CKAP2L, EDEM2, RRP9, REXO4, TYSND1, PPIB, ICE2, CCPG1, MPI, MZF1,
PNO1, TFDP2, RPL29, XPC, WDR48, ZNF789, RGS5, ALG8, PWP1, NUFIP1, DHX33, VPS4B, RBM39, IMPDH2, ZKSCAN1, ZNF740, UBL7, TBL3, ZBTB4, SPPL2B, ZNF568, CCT8, OPA1, IRAK1BP1, RAB9A,
KIFBP, RSF1, CSTPP1, NRL, GNPTG, KCTD5, CDIPTOSP, ANKRD40, DRC3, ZNF266, TMEM259, EIF2AK3, FLRT3, PARL, RPL9, SREK1IP1, FBXO38, PHF3, MAGOH, AIP, DNAI7, GOLT1B, WDR24, PANK3, XPO5,
TOMM6, TBP, SLC25A51, LRRC40, ATG14, DPH1, EIPR1, URB1, NCBP2, CBLB, IP6K1, NDUFA2, DCPH1, VPS50, IFT56, BCCIP, DHX37, EMC7, IFT20, TPD52L2, MAML3, MRPL43, PRPF18, KRR1, EMC4,
PSMD3, CIRSR, TMF1, FBXO45, EXOSC9, AFG2A, PHIP, CHCHD2, PCMTD1, CDK11B, NOC3L, TRIAP1, KRT8, PEX26, MED27, ATF6, URB2, MARCHF8, TIMM8B, EIF2B1, KARS1, DUSP11, ECT2, BOD1L1, H4C2,
VIRMA, RAD54L, CWF19L2, YIPF2, IFT172, YDJC, ERP44, NOLC1, UBA2, DNAJC1, PPP4R3A, VAC14, ANKZF1, BTF3, POP7, TACO1, ABHD18, RBM22, ATG5, USP49, RBM18, AUH, HDAC8, TSR3, ZNF571,
TBC1D17, SLX9, GNB1, NRBF2, ABRAXAS2, EXPH5, SPRYD4, DPP8, KLHDC4, OGFOD1, AFMID, RIBC2, COG2, SPPL3, CHMP1B, MIR1539, MRPL19, HSPBAP1, MIR564, SDAD1, SSNA1, MRPL55, RPL27, TIMM29, BCKDHA,
HEATR5B, RNF185, RBM28, MOSPD3, RAD21, PIGK, PCDH9, PSMC1, RPS15A, NDUFB5, GATB, CADPS2, NUP214, SLC25A28, TIMM10B, EP400, LIN52, ZNF350, DYNC1I2, GGA1, H2AC15, ZDHHC4, MEAF6, HPS5, MAGOHB,
MTRF1, RFXAP, GPALPP1, ATP6V0D1, FASTKD1, PNKD, FRYL, CFAP96, TAF11, RPF2, BTBD8, PSMD4, SIDT2, HIGD2B, SCRN3, NDUFAF6, ENOX2, RPP38-DT, ZNF268, CRTC3-AS1, MIR1538, SRSF1, PSMD8, PLD3, HYCC2,
PPM1B, RPS21, MIR3928, AFF4, TMED7-TICAM2, PPWD1, TRUB1, CD68, LINC00662, PCNT, MFAP3, SARNP, AEN, TEKT1, ACOT8, SRGAP3, LIAS, BRD3, COA6, MPZL3, CCDC86, EAPP, GOLGA5, HAUS1, MIR3610,
UBAC1, UROD, IGHMBP2, COG8, TEPSIN, C19orf47, ZNF331, ZNF17, KIZ, AK9, YAE1, MTMR9, POLR2K, RRP15, AMBRA1, DDX51, POLR2M, NCBP3, BCAS3, SPATA4, ATP6V0E1, CENPQ, CLPB, ATP5F1A, PIKFYVE,
STX18-AS1, GAPVD1, TMEM222, GNB1L, MRPS18C, MIR3655, NUDT13, CTSD, MED6, RNF166, COPE, LSG1, NCBP2AS2, MTERF2, OAZ2, IFT140, EID2B, SREBF2, MTTP, SEC16B, SRSF11, MRPL21, KRI1, SMC1B, SEC13,
RPS3A, SMC1A, ALKBH8, PROSER1, ORMDL3, PNISR, TRIB1, ZNF510, URM1, NKAP, LRRC47, RSL24D1, PIK3C3, FEM1A, SYNJ1, ATP13A4, BZW2, UHRF2, MCMBP, NDUFC2-KCTD14, SDHD, C12orf43, TMEM42, PIGG, NOCT,
PPIL4, GUSB, SEC22B, RBL1, NDST4, UMAD1, RCC2, SSU72, GTF2H3, PIERCE2, EXOSC5, MRPS15, TRMT13, ZFHX2, TUBD1, RPS6KB1, CCT7, CTBP2, YME1L1, ITFG2-AS1, TIMM9, RPGRIP1L, ZNF829, PPP1R15A, PSMB4,
TSNAX, TSNAX-DISC1, CSTF2T, VPS18, RPL26, MITF, ACOX3, OAT, CRADD, SNHG17, SOX12, ANKRA2, FCHO2, CDK5RAP2, FDPS, CCNYL1, HADH, SEMA6A, PEX3, ZMPSTE24, EXO1, CREBL2, ALG10B, RMC1, ZSCAN22,
DMGDH, TMEM79, METTL25, EZH1, TMEM242, WIPI2, PHF20L1, MAN1B1, OGT, HEATR1, C2CD5, DHX8, G6PC3, DDX18, CDK19, RIC8A, BUB1B, DHX40, GMCL1, MTG2, KIAA1143, ABTB1, POLH, LRIG3, FLYWCH1,
ERLEC1, NOP14, RMND1, FMR1-AS1, MBTPS2, LDHA, ERP29, LTN1, YKT6, FAF1, COG4, EIF3K, MZT2A, SHLD1, LINC02427, GAR1, SBDS, STEEP1, LRRC27, LPXN, HSP90AA1
